Organism: Homo sapiens
Source: Enrichr library BioPlex 2017
Set type: proteins that physically interact with the named protein or belong to its complex
Resource: http://bioplex.hms.harvard.edu/

Genes (12):
- SNUPN (snurportin 1)
- SNRNP70 (small nuclear ribonucleoprotein U1 subunit 70)
- H1-6 (H1.6 linker histone, cluster member)
- SART3 (spliceosome associated factor 3, U4/U6 recycling protein)
- SNRPG (small nuclear ribonucleoprotein polypeptide G)
- SNRPF (small nuclear ribonucleoprotein polypeptide F)
- SNRPN (small nuclear ribonucleoprotein polypeptide N)
- SNRPE (small nuclear ribonucleoprotein polypeptide E)
- RPS2 (ribosomal protein S2)
- H1-4 (H1.4 linker histone, cluster member)
- H1-1 (H1.1 linker histone, cluster member)
- SNRPA1 (small nuclear ribonucleoprotein polypeptide A')

Gene list: TOE1
